# esophageal achalasia

Organism: Mus musculus
Source: Mouse Genome Informatics, Mammalian Phenotype annotations of single-gene genotypes

failure of the normal relaxation of the lower esophageal sphincter associated with the uncoordinated contractions of the thoracic esophagus, resulting in functional obstruction

Genes whose perturbation gives this phenotype (1):
- Lmna (lamin A): Lmna<tm11Lgf>/Lmna<+> PMID:25652409

Identifier: MP:0011570
Synonyms: achalasia of the cardia
Parent terms: is a abnormal esophageal peristalsis; is a abnormal gastroesophageal sphincter physiology
